Disease: pyruvate dehydrogenase E1-alpha deficiency
Species: Homo sapiens
Database: GenCC gene-disease validity submissions
Identifier: MONDO:0010717

Genes (2):
- LONP1 (lon peptidase 1, mitochondrial): supportive (x-linked, Orphanet) PMID:30304514
- PDHA1 (pyruvate dehydrogenase E1 subunit alpha 1): strong (autosomal recessive, Ambry Genetics); strong (x-linked, Genomics England PanelApp); strong (x-linked, Labcorp Genetics (formerly Invitae)) PMID:312170 PMID:10679936; supportive (x-linked, Orphanet) PMID:10679936 PMID:15384102; 3 more

Shown not to apply (1):
- DLST (dihydrolipoamide S-succinyltransferase): no known disease relationship (autosomal recessive, Illumina) PMID:25697682 PMID:36520152
